Metabolism Of Porphyrins
Homo sapiens, Enrichr library Reactome Pathways 2024

Set type: genes taking part in a curated pathway
Resource: https://reactome.org/download-data

Genes (28):
- UGT1A1 (UDP glucuronosyltransferase family 1 member A1)
- GSTA1 (glutathione S-transferase alpha 1)
- SLCO1B3 (solute carrier organic anion transporter family member 1B3)
- GUSB (glucuronidase beta)
- PPOX (protoporphyrinogen oxidase)
- FECH (ferrochelatase)
- HMOX1 (heme oxygenase 1)
- ALAD (aminolevulinate dehydratase)
- BLVRA (biliverdin reductase A)
- COX15 (cytochrome c oxidase assembly factor COX15)
- ABCC1 (ATP binding cassette subfamily C member 1 (ABCC1 blood group))
- ALB (albumin)
- UGT1A4 (UDP glucuronosyltransferase family 1 member A4)
- HMBS (hydroxymethylbilane synthase)
- HMOX2 (heme oxygenase 2)
- COX10 (cytochrome c oxidase assembly factor heme A:farnesyltransferase COX10)
- BLVRB (biliverdin reductase B)
- SLCO2B1 (solute carrier organic anion transporter family member 2B1)
- ALAS2 (5'-aminolevulinate synthase 2)
- ABCC2 (ATP binding cassette subfamily C member 2)
- CPOX (coproporphyrinogen oxidase)
- UROD (uroporphyrinogen decarboxylase)
- ABCG2 (ATP binding cassette subfamily G member 2 (JR blood group))
- SLCO1B1 (solute carrier organic anion transporter family member 1B1)
- ALAS1 (5'-aminolevulinate synthase 1)
- FABP1 (fatty acid binding protein 1)
- FLVCR1 (FLVCR choline and heme transporter 1)
- UROS (uroporphyrinogen III synthase)
